GO term: glycoprotein 6-alpha-L-fucosyltransferase activity
Species: Sus scrofa
Database: Gene Ontology annotations
Description: Catalysis of the reaction: N(4)-{N-acetyl-beta-D-glucosaminyl-(1->2)-alpha-D-mannosyl-(1->3)-[N-acetyl-beta-D-glucosaminyl-(1->2)-alpha-D-mannosyl-(1->6)]-beta-D-mannosyl-(1->4)-N-acetyl-beta-D-glucosaminyl-(1->4)-N-acetyl-beta-D-glucosaminyl}-L-asparagine + GDP-L-fucose = N(4)-{N-acetyl-beta-D-glucosaminyl-(1->2)-alpha-D-mannosyl-(1->3)-[N-acetyl-beta-D-glucosaminyl-(1->2)-alpha-D-mannosyl-(1->6)]-beta-D-mannosyl-(1->4)-N-acetyl-beta-D-glucosaminyl-(1->4)-[alpha-L-fucosyl-(1->6)]-N-acetyl-beta-D-glucosaminyl}asparagine + GDP + H+.
Identifier: GO:0008424
Parent terms: is a alpha-(1->6)-fucosyltransferase activity; is a catalytic activity, acting on a glycoprotein
Aspect: molecular function
Evidence codes: IEA electronic annotation; ISS sequence or structural similarity

Genes annotated directly (1):
- FUT8 (fucosyltransferase 8): enables, IEA; ISS
